# SLC39A10

Organism: Homo sapiens
Source: miEAA, NPInter mature

microRNAs (73):
- hsa-miR-101-3p
- hsa-miR-1224-3p
- hsa-miR-1225-3p
- hsa-miR-1246
- hsa-miR-1276
- hsa-miR-128-3p
- hsa-miR-1304-5p
- hsa-miR-130a-3p
- hsa-miR-130b-3p
- hsa-miR-141-3p
- hsa-miR-143-3p
- hsa-miR-181a-2-3p
- hsa-miR-181d-5p
- hsa-miR-182-3p
- hsa-miR-183-3p
- hsa-miR-188-3p
- hsa-miR-197-3p
- hsa-miR-216a-3p
- hsa-miR-26b-3p
- hsa-miR-301a-3p
- hsa-miR-301b-3p
- hsa-miR-302a-3p
- hsa-miR-302b-3p
- hsa-miR-302d-3p
- hsa-miR-3065-3p
- hsa-miR-3074-3p
- hsa-miR-30b-3p
- hsa-miR-3153
- hsa-miR-3169
- hsa-miR-3174
- hsa-miR-320a-3p
- hsa-miR-320b
- hsa-miR-320c
- hsa-miR-320d
- hsa-miR-324-3p
- hsa-miR-3666
- hsa-miR-367-3p
- hsa-miR-3681-3p
- hsa-miR-371a-3p
- hsa-miR-372-3p
- hsa-miR-374b-3p
- hsa-miR-377-3p
- hsa-miR-382-3p
- hsa-miR-421
- hsa-miR-4252
- hsa-miR-4295
- hsa-miR-4310
- hsa-miR-454-3p
- hsa-miR-4770
- hsa-miR-491-3p
- hsa-miR-495-3p
- hsa-miR-514a-3p
- hsa-miR-514b-3p
- hsa-miR-518a-3p
- hsa-miR-520f-3p
- hsa-miR-527
- hsa-miR-542-3p
- hsa-miR-543
- hsa-miR-548g-3p
- hsa-miR-556-3p
- hsa-miR-569
- hsa-miR-580-3p
- hsa-miR-592
- hsa-miR-599
- hsa-miR-6088
- hsa-miR-618
- hsa-miR-628-3p
- hsa-miR-648
- hsa-miR-664a-3p
- hsa-miR-758-3p
- hsa-miR-9-3p
- hsa-miR-934
- hsa-miR-944
